Organism: Xenopus laevis
Source: Alliance of Genome Resources disease annotations
Evidence codes: IEA electronic annotation

Associated genes (1):
- drc1.L (dynein regulatory complex subunit 1 L homeolog): implicated via orthology, IEA based on DRC1 (Hsa)

Disease: spermatogenic failure 80
A spermatogenic failure characterized by multiple morphologic abnormalities of the sperm flagella, resulting in reduced or absent progressive sperm motility, that has material basis in homozygous mutation in the DRC1 gene on chromosome 2p23.3.
Identifier: DOID:0070579
Synonyms: SPGF80
Parent terms: is a autosomal recessive disease; is a spermatogenic failure
